Kinase: MAP2K2 (mitogen-activated protein kinase kinase 2)
Species: Homo sapiens
Database: KEA3, PhosD.All library
Content: substrates predicted by PhosD

Predicted substrates (89):
- NTRK1 (neurotrophic receptor tyrosine kinase 1)
- BIRC2 (baculoviral IAP repeat containing 2)
- SPIB (Spi-B transcription factor)
- ELK4 (ETS transcription factor ELK4)
- MTA1 (metastasis associated 1)
- METAP2 (methionyl aminopeptidase 2)
- KDM1A (lysine demethylase 1A)
- CASP7 (caspase 7)
- MAP3K3 (mitogen-activated protein kinase kinase kinase 3)
- PLK1 (polo like kinase 1)
- PRKCE (protein kinase C epsilon)
- MYLK (myosin light chain kinase)
- KSR1 (kinase suppressor of ras 1)
- NGFR (nerve growth factor receptor)
- ABL1 (ABL proto-oncogene 1, non-receptor tyrosine kinase)
- RPS6KA3 (ribosomal protein S6 kinase A3)
- CASP9 (caspase 9)
- CARD8 (caspase recruitment domain family member 8)
- RYK (receptor like tyrosine kinase)
- EGFR (epidermal growth factor receptor)
- ZEB2 (zinc finger E-box binding homeobox 2)
- MKNK1 (MAPK interacting serine/threonine kinase 1)
- FOXP2 (forkhead box P2)
- BCL10 (BCL10 immune signaling adaptor)
- ETS1 (ETS proto-oncogene 1, transcription factor)
- RET (ret proto-oncogene)
- MAP3K14 (mitogen-activated protein kinase kinase kinase 14)
- BIRC3 (baculoviral IAP repeat containing 3)
- GRK2 (G protein-coupled receptor kinase 2)
- RPS6KB1 (ribosomal protein S6 kinase B1)
- CASP3 (caspase 3)
- RPS6KA2 (ribosomal protein S6 kinase A2)
- MTA2 (metastasis associated 1 family member 2)
- APAF1 (apoptotic peptidase activating factor 1)
- RPS6KA1 (ribosomal protein S6 kinase A1)
- PRKCA (protein kinase C alpha)
- MAP2K1 (mitogen-activated protein kinase kinase 1)
- ILK (integrin linked kinase)
- GATA1 (GATA binding protein 1)
- TGIF1 (TGFB induced factor homeobox 1)
- BRAF (B-Raf proto-oncogene, serine/threonine kinase)
- RAF1 (Raf-1 proto-oncogene, serine/threonine kinase)
- MAPK14 (mitogen-activated protein kinase 14)
- INSR (insulin receptor)
- SYK (spleen associated tyrosine kinase)
- KSR2 (kinase suppressor of ras 2)
- LYN (LYN proto-oncogene, Src family tyrosine kinase)
- NLRP1 (NLR family pyrin domain containing 1)
- LCK (LCK proto-oncogene, Src family tyrosine kinase)
- GSK3A (glycogen synthase kinase 3 alpha)
- TEK (TEK receptor tyrosine kinase)
- SIX3 (SIX homeobox 3)
- DNMT1 (DNA methyltransferase 1)
- FOXP1 (forkhead box P1)
- DAPK1 (death associated protein kinase 1)
- HSF1 (heat shock transcription factor 1)
- NTRK3 (neurotrophic receptor tyrosine kinase 3)
- ARAF (A-Raf proto-oncogene, serine/threonine kinase)
- MAPK3 (mitogen-activated protein kinase 3)
- RPS6KA6 (ribosomal protein S6 kinase A6)
- PEA15 (proliferation and apoptosis adaptor protein 15)
- HSF4 (heat shock transcription factor 4)
- PAK2 (p21 (RAC1) activated kinase 2)
- CSNK2A1 (casein kinase 2 alpha 1)
- MAPK9 (mitogen-activated protein kinase 9)
- PRKCZ (protein kinase C zeta)
- GATA4 (GATA binding protein 4)
- LRRK2 (leucine rich repeat kinase 2)
- CDK6 (cyclin dependent kinase 6)
- ELK1 (ETS transcription factor ELK1)
- NOD1 (nucleotide binding oligomerization domain containing 1)
- MAP2K3 (mitogen-activated protein kinase kinase 3)
- MAPK8 (mitogen-activated protein kinase 8)
- CASP10 (caspase 10)
- MAP2K2 (mitogen-activated protein kinase kinase 2)
- CHD7 (chromodomain helicase DNA binding protein 7)
- ATR (ATR checkpoint kinase)
- MAPK1 (mitogen-activated protein kinase 1)
- MAP3K1 (mitogen-activated protein kinase kinase kinase 1)
- AKT1 (AKT serine/threonine kinase 1)
- CDK7 (cyclin dependent kinase 7)
- MAPKAPK2 (MAPK activated protein kinase 2)
- HSF2 (heat shock transcription factor 2)
- PRKCQ (protein kinase C theta)
- RPS6KA4 (ribosomal protein S6 kinase A4)
- CASP8 (caspase 8)
- CSNK1G2 (casein kinase 1 gamma 2)
- PRKCD (protein kinase C delta)
- PRKDC (protein kinase, DNA-activated, catalytic subunit)
